Transcription factor: Dmel\CG8478 (uncharacterized protein)
Species: Drosophila melanogaster
Database: TFLink, small- and large-scale evidence

Targets (227):
14-3-3zeta, 18w, 18w-RA, abd-A, Act5C, AGO1, akirin, Akt, Alh, Alh-RI, Alhambra, alpha-Man-IIb, Amun, ap, ara, ari-1, Asx, atl, Atxn7, Axud1, B-H1, bab2, betaTub60D, bi, bnl,
bru-2-RE, bru2, cad, CG10098, CG10232, CG10731, CG10731-RA, CG11093-RA, CG11151, CG11825, CG12863, CG12863-RA, CG12896, CG13689, CG14446-RA, CG14929-RA, CG1628, CG18766, CG2889, CG31763-RA, CG32264, CG32264-RB, CG32264-RE, CG32264-RF, CG32772,
CG3294, CG33453, CG3364, CG3748, CG42388-RF, CG43229, CG4949, CG4970, CG5828, CG6891, CG9331, chic, ci, Cka, CkIalpha, COX7AL2, Cpr, Cpsf160, CrebB, Crtc, CSN1b, D, dac, dbo, dbr,
Der-1, Dfd, disco, disco-r, dnc, Doc2, Dr, drm, dtn, dup, E5, eIF4A, ems, en, EndoGI, eyg, eyg-RA, fipi, FoxK, fs(1)h, ftz-f1, fuss, fuz, Gbeta13F, Gfat2,
Gp150, Gp150-RC, grh, grn, gro, HDAC1, HGTX, His3.3A, His3.3B, homer, homer-RB, Hsp68, Hsp70Ba, hth, Idh3a, Imp, IntS6, inv, Ip6k, kay, KP78a, KP78b, L, lab, lawc,
lbe, lbl, Lim1, Liprin-alpha, mab-21, mei-P26, mid, mip40, mirr, Moca-cyp, mRpL2, mRpL2-RA, mrt, msi, msi-RB, mys, Nedd4, nej, NK7.1, noc, nocte, Nost, Not1, Not1-RE, Nprl3,
nsl1, Nt5c, nub, oc, opa, Optix, otp, pan, Pez, Pez-RA, Pfrx, Pfrx-RA, ph-d, ph-d-RB, ph-p, Pkc98E, pnr, pnt, Prp6, Prx6b, Psc, psq, Ptx1, Rab5, Rack1,
RalGPS, RanBPM, RapGAP1, Rfx, Rfx-RA, Rh5, rib, Rsph3, Rtnl1, Rtnl1-RD, rtv, salm, scny, Scr, scro, skd, Slu7, sm, SMC1, so, Sox102F, SoxN, Sp1, sqh, Src64B,
SRPK, SRPK-RA, SRPK-RB, SRPK-RC, ssp3, Su(z)2, svp, tara, tou, toy, Traf4, trh, tsh, tup, Ubi-p5E, unc-4, ush, Usp47, Usp5, vg, Vsx2, vvl, wapl, wcy, wg,
wnd, Wsck
